vestibular reflex
Rattus norvegicus, Gene Ontology annotations

A reflex process in which a response to an angular or linear acceleration stimulus begins with an afferent nerve impulse from a receptor in the inner ear and ends with the compensatory action of eye muscles. Signaling never reaches a level of consciousness.

Identifier: GO:0060005
Parent terms: is a reflex
Child terms with annotated genes: linear vestibuloocular reflex (1)
Aspect: biological process
Evidence codes: IBA biological aspect of ancestor; ISO sequence orthology

Genes annotated directly (2):
- Tmc2 (transmembrane channel-like 2): acts upstream of or within, ISO | involved in, IBA
- Tmc1 (transmembrane channel-like 1): acts upstream of or within, ISO | involved in, IBA

Genes annotated directly: acts upstream of or within, ISO (4):
- Nr4a3 (nuclear receptor subfamily 4, group A, member 3)
- Pmp22 (peripheral myelin protein 22)
- Slitrk6 (SLIT and NTRK-like family, member 6)
- Zpld1 (zona pellucida-like domain containing 1)
